GO term: cytosolic transport
Species: Rattus norvegicus
Database: Gene Ontology annotations
Description: The directed movement of substances or organelles within the cytosol.
Identifier: GO:0016482
Parent terms: is a intracellular transport
Child terms with annotated genes: Golgi to endosome transport (17); retrograde transport, endosome to Golgi (92); vesicle-mediated cholesterol transport (8); Golgi to lysosome transport (13); dense core granule transport (9)
Aspect: biological process
Evidence codes: IEA electronic annotation; ISO sequence orthology

Genes annotated directly (3):
- Actr2 (actin related protein 2): acts upstream of or within, ISO
- Vps53 (VPS53 subunit of GARP complex): involved in, IEA
- Srsf10 (serine and arginine rich splicing factor 10): involved in, IEA; ISO

Further genes annotated to more specific terms (125):
Aldh7a1 Ankfy1 Ap1ar Ap1g1 Ap1s1 Ap4m1 Ap5z1 Arfrp1 Arl1 Arl8b Armh3 Baiap3 Bet1l Bltp3b Ccdc91 Cln3 Cln5 Cltc Coro7 Dctn1 Dennd2a Dennd5a Dop1a Dop1b Ehd3
Eps15 Erc1 Evi5 Gak Gbf1 Gcc2 Gga1 Gga2 Gosr1 Igf2r Kif16b Kif1a Kif1b Kif1c Kif5a Kif5b Klhl20 Lamp1 Laptm5 Leprot Leprotl1 M6pr Magel2 Pheta1 Pheta2
Pikfyve Pip4k2a Plekha3 Plekhj1 Ppfia2 Prepl Rab14 Rab29 Rab4b Rab6a Rab6b Rab7a Rab7b Rab9a Rab9b Rbsn Rcsd1 Rgp1 Rhobtb3 Ric1 Rnf126 Rufy1 Sgsm2 Slc30a6 Slc66a2
Snx1 Snx2 Snx3 Snx32 Snx5 Snx6 Snx8 Sorl1 Sort1 Spag9 Stx16 Stx5 Stx6 Sybu Sys1 Syt4 Syt7 Tanc2 Tbc1d10a Tbc1d10b Tbc1d10c Tbc1d14 Tbc1d17 Tbc1d23 Tbc1d5
Tgoln2 Tmem87a Tmem87b Tmf1 Tpcn2 Trappc10 Trappc2b Trappc2l Trappc9 Trim27 Ube2o Vamp3 Vps26a Vps26b Vps29 Vps35 Vps51 Vps52 Vps54 Vti1a Vti1b Washc1 Washc2c Wipf3 Ykt6
